protein glycosylation (GO:0006486)
Caenorhabditis elegans, WormEnrichr library GO Biological Process AutoRIF Predicted zscore

Set type: genes predicted for the term from their co-expression with genes already linked to it

Genes (200):
C14H10.3, blmp-1, klp-3, rml-4, kin-2, rig-6, maph-1.1, ptp-1, cyp-42A1, chtb-1, hlb-1, noah-2, K02G10.5, F11E6.8, pat-12, ncx-2, nhx-4, kcc-2, clc-6, pamn-1, ZC190.4, F44E2.4, nhx-8, lipl-6, inx-16,
hda-4, C34F6.10, ptr-21, sca-1, ifp-1, C34C6.3, acy-3, rgl-1, F42C5.9, cdh-1, C14B9.2, fasn-1, mlk-1, ncr-1, Y71G12B.25, alp-1, deb-1, gly-6, Y64G10A.7, ace-2, tsp-14, fln-2, C01B10.11, soc-2, jac-1,
gldi-9, par-1, grh-1, hir-1, dhcr-24, Y65B4BL.1, egl-19, hum-4, dre-1, zoo-1, ptr-14, sup-37, inx-13, cdh-5, myrf-1, prmn-1, exc-5, unc-82, tpa-1, C09F9.2, exc-7, ptr-11, zfh-2, plx-2, Y57G11C.31,
peb-1, eef-1A.2, subs-4, snf-1, slo-1, dapk-1, F54D1.6, wdr-62, atgp-1, F14B8.5, vab-19, unc-83, inx-5, F13D2.1, mlt-9, egl-44, dec-7, egl-15, nlg-1, F30H5.3, C11E4.6, inx-15, eps-8, shn-1, F09B12.3,
eat-6, oac-46, Y73E7A.8, let-805, T04B8.5, C14A4.12, bam-2, nep-2, syg-1, F35H10.10, nhr-41, mig-6, mboa-1, mct-4, rig-3, unc-44, Y54F10AM.8, kcc-1, tag-123, frm-5.1, F13D11.4, lin-14, cst-2, R03H10.2, tub-2,
frm-3, pat-2, nhr-45, Y43F4A.1, unc-53, vha-5, mrp-1, F07A11.4, F23H12.5, F10G8.8, egl-8, hum-6, glf-1, nhl-1, plx-1, gfrl-1, mig-39, dnbp-1, clc-8, jph-1, K10D3.4, K02F3.2, unc-52, unc-36, F43B10.1,
gei-1, ptc-3, cor-1, mlt-8, cfh-1, itx-1, noah-1, tln-1, vab-10, B0198.3, nra-4, F55H12.3, F28C1.3, emb-9, Y41D4A.4, alh-3, dep-1, C34C12.6, bli-3, eff-1, smp-2, rbc-1, gon-1, apa-2, hif-1,
fdgt-1, rrc-1, vha-15, pes-7, ptr-15, ptr-19, nhx-9, unc-70, C05C8.7, cpna-1, dpy-2, tax-6, best-14, ifb-1, tmem-24, mca-3, nkb-1, T28D6.4, pan-1, acn-1, T23F2.2, ZC506.1, let-4, eat-17, dlk-1
